# Qin Prophage-3 iModulon

Organism: Escherichia coli K-12 MG1655
Source: iModulonDB, dataset modulome
Method: independent component analysis of an RNA expression compendium
Expression variance explained: 0.28%

Member genes:
- ynfN (b1551): Qin prophage; protein YnfN
- cspI (b1552): Qin prophage; cold shock protein CspI [Transcription]
- ynfQ (b4724): Qin prophage; protein YnfQ

Function: Unknown
Category: Prophage
